Relations of Homo sapiens MUC3A in curated interaction databases, through Pathway Commons

MUC3A interacts with MYC (IntAct) [PMID 21150319]; RELA (BioGRID) [PMID 25331947].